# abnormal autonomic nervous system physiology

Organism: Mus musculus (genes given as human orthologs)
Source: Harmonizome dataset MPO Gene-Phenotype Associations
Set type: phenotype
Association: gene-phenotype associations from phenotyping studies of knockout mice
Measurement: association by various assays depending on phenotype

A functional abnormality of the autonomic nervous system. (Human Phenotype Ontology, HP_0012332)

Genes (33):
PRKAA2 CYP19A1 NDN VAV3 POU4F3 SLC17A6 REN FGF2 NHLH1 CALCB FFAR3 AVPR1A ROBO3 AGTR2 DBX1 NDUFS4 LEP TPH2 ADRA1B CHRNA3 MAGED1 GPSM1 ACHE PIRT DRD5
KDM6B NTRK1 EDN1 OXT CACNA1B ARL6 AKAP10 PRLH

Link: http://www.informatics.jax.org/searches/Phat.cgi?id=MP:0006276
